# cardiac right ventricle morphogenesis

Organism: Homo sapiens
Source: Harmonizome dataset GO Biological Process Annotations 2015
Set type: biological process

The process in which the right cardiac ventricle is generated and organized. (Gene Ontology, GO_0003215)

Genes (10):
- PPP1R13L (protein phosphatase 1 regulatory subunit 13 like)
- SOX4 (SRY-box transcription factor 4)
- SEMA3C (semaphorin 3C)
- JAG1 (jagged canonical Notch ligand 1)
- TBX20 (T-box transcription factor 20)
- HEY2 (hes related family bHLH transcription factor with YRPW motif 2)
- FOXH1 (forkhead box H1)
- GATA3 (GATA binding protein 3)
- ISL1 (ISL LIM homeobox 1)
- GATA4 (GATA binding protein 4)

Link: http://amigo.geneontology.org/amigo/term/GO:0003215
